Organism: Saccharomyces cerevisiae S288C
Source: Gene Ontology annotations
Aspect: biological process
Evidence codes: IBA biological aspect of ancestor; IDA direct assay; IMP mutant phenotype

Genes annotated directly (3):
- SLD2 (Sld2p): involved in, IBA
- CDC7 (serine/threonine protein kinase CDC7): involved in, IDA PMID:21729781; IMP PMID:21729781; IDA PMID:26338774
- CDC45 (DNA replication initiation factor CDC45): involved in, IBA

GO term: mitotic DNA replication preinitiation complex assembly
Any DNA replication preinitiation complex assembly that is involved in mitotic cell cycle.
Identifier: GO:1902977
Synonyms: DNA replication preinitiation complex formation involved in mitotic cell cycle; pre-IC complex assembly involved in mitotic cell cycle
Parent terms: is a DNA replication preinitiation complex assembly; is a mitotic cell cycle process; part of mitotic DNA replication
